# ML146 Analog

Organism: Homo sapiens
Source: Probes & Drugs

Targets (5):
- AMPC: biochemical pActivity 4.55
- CXCL8 (C-X-C motif chemokine ligand 8): cellular pActivity 5.48
- NOD1 (nucleotide binding oligomerization domain containing 1): biochemical pActivity 5.7; cellular pActivity 5.91
- NOD2 (nucleotide binding oligomerization domain containing 2): biochemical pActivity 4.74; cellular pActivity 4.74
- RORC (RAR related orphan receptor C): biochemical pActivity 4.8
